# cyanocobalamin reductase (cyanide-eliminating) (NADP+) activity

Organism: Canis lupus familiaris
Source: Gene Ontology annotations
Aspect: molecular function
Evidence codes: IBA biological aspect of ancestor; IEA electronic annotation

Catalysis of the reaction: cob(I)alamin + hydrogen cyanide + NADP+ = cyanocob(III)alamin + H+ + NADPH.

Genes annotated directly (1):
- MMACHC (metabolism of cobalamin associated C): enables, IEA; IBA

Identifier: GO:0033787
Parent terms: is a oxidoreductase activity, acting on metal ions, NAD or NADP as acceptor
